Organism: Homo sapiens
Source: ChEA3 tissue library, pancreas
Content: genes co-expressed with the factor in samples of this tissue

Co-expressed genes (300):
ZNF487, MTFMT, ZNF157, DAND5, RP11-124D2.7, ZNF620, DOCK8-AS1, MTCO1P25, CTC-539A10.7, BNIP3P28, AC012454.4, LRTOMT, FSD2, ABHD1, CA6, INGX, RP11-804M7.1, TRNAU1AP, ZBTB3, SLC25A33, ETFBKMT, P2RX5-TAX1BP3, TAS2R4, SNX22, PIGBOS1,
EXD1, RPS6P20, PCDH11Y, SLC19A4P, FAM204A, CCDC59, C2orf80, CGRRF1, RPL7AP60, WNT9B, HMGB1P39, ZNF567, HYPK, RP11-77H9.1, ZNF557, ASB18, TVP23C, HDIP1, RP11-566K19.12, PHKG1, PSTK, PMCHL1, SVBP, COA8, NR1I3,
RPAIN, CMB9-22P13.1, AC105339.1, AL354828.1, LRRD1, C1orf52, RP11-382D8.5, RP11-176H8.1, ZNF566, RIIAD1, RP11-466F5.6, RP11-1348G14.1, RP11-570L14.1, RP11-270M14.1, ZNF583, AC110926.4, B3GNT4, RHBG, NANOGNB, ZNF716, SLIRP-OT1, PDCD6IPP2, AC005176.2, FSAF1, CYP3A43,
NACA4P, LRRN4CL, MGC2752, SNRNP35, MAP1LC3C, RP11-339B9.1, YAF2, RP11-266L9.1, RP11-209M4.1, FAM227B, YEATS4, OLA1P2, NOTO, RP11-1016B18.1, RBM34, KRTAP9-6, AC111200.2, LLPH, RP11-346I3.2, CCDC28B, AC019109.1, RPL36A-HNRNPH2, ZIK1P1, CIBAR1P2, AAMDC,
RNASEK-C17orf49, ZNF527, MAPDA, RP11-691N7.6, NAP1L6P, ZNF345, DNAJC17, WDR83, ZNF563, ZNF835, TATDN3, RP11-87C12.2, ZNF283, CFAP68, HSPE1P10, AL928654.7, ZNF684, PKD2L2, CTD-2287O16.1, YWHAQP5, SPATA7, NDUFC2-KCTD14, BOLA2, CNBD2, RNF222,
DIABLO, AP006285.1, AP006285.2, BLOC1S2, ELOCP33, ZNF273, HRH4, IHO1, HOATZ, RP11-266I3.1, CCDC38, Z97634.3, RP11-390M11.1, PANO1, PTS, MRPL48, RP5-859M6.1, MINAR2, NUP42, CTD-2521M24.4, MGST3, RP11-791G16.2, SPRYD7, ARIH2OS, EID3,
RP11-58E21.1, MRLN, TMEM116, C17orf75, COQ7, CCN6, RP11-701H24.9, CTD-2542C24.2, CTB-134H23.3, RP11-208P4.1, XXBAC-BCX105G6.12, EEF1AKMT2, MED15P9, GTPBP8, IFI27L1, CEACAM22P, KLF2P4, CD300LD, SENP8, MTND2P12, ZFP82, AQP11, ITGAE, LEP, RP11-310N16.1,
PSMD9, DRC12, SNAPC5, RP11-722G7.1, ZNF20, AC129778.2, STKLD1, CFHR1, LRRC28, CCDC62, SMIM8, AC074019.2, MMAB, WFDC8, NDUFAF5, RP11-435I10.4, RPL21, RP1-217P22.2, FAM177A1, EAPP, CATIP, FBXW10, RP11-468E2.4, TMEM78, FTLP6,
SLC25A21, PRXL2C, RP11-468E2.2, CATSPERH, CNPY2, ZNF90, RP11-648O15.1, DNAJC24, C12orf43, RP11-229P13.2, TMEM170A, RP11-231P20.6, MDS2, GUSBP3, BEST1, AC016712.1, TEX30, CTD-2574D22.6, TMEM191C, R3HDM2P2, PLA2G2C, RP5-961K14.2, RPL32P29, UQCC6, USP9YP3,
SARNP, SMIM1, PRR4, AMN1, PFDN5, RP4-701O16.5, LYRM4, RP11-99A14.1, PAM16, TMEM52B, ARL3, NLRP12, MPC2, ZNF829, RPP14, TMEM223, DNAJC5B, LINC03042, AC025335.1, ATP1B4, CABCOCO1, AC009967.3, LRRC49, OR51E2, AC073065.3,
C16orf95, UBE2Q2P2, C9orf85, MAGEB10, BNIP3P37, RPL5P8, CYP20A1, ZNF570, CRX, OLAH, IZUMO2, TRMT10B, DERL2, NLRP8, RNASE4, ZNF713, COMMD6, HAUS2, BBIP1, UBE2Q2P16, RP11-359H3.1, SDHAF2, RPL23AP17, PRR23C, SMIM12,
AL353898.1, RP11-34P1.1, DLEU1, USP29, LCMT1, ZNF490, LRRC34, AZU1, ETFRF1, FAM161B, CATSPER2P1, COQ10A, PPHLN1, ZNF554, PTCD1, SAT2, ST20, AL049794.1, RPL3P13, KATNBL1, PIGH, GHR, GAPDHP72, CTD-2651B20.5, CHURC1-FNTB

Transcription factor: ZNF669 (zinc finger protein 669)
